# GW440135

Organism: Homo sapiens
Source: Probes & Drugs

Targets (8):
- CDC42BPG (CDC42 binding protein kinase gamma): inhibitor; biochemical pActivity 5.97
- FLT4 (fms related receptor tyrosine kinase 4): inhibitor; biochemical pActivity 6.73
- KDR (kinase insert domain receptor): inhibitor
- KIT (KIT proto-oncogene, receptor tyrosine kinase): inhibitor
- MAP2K5 (mitogen-activated protein kinase kinase 5): inhibitor
- PDGFRA (platelet derived growth factor receptor alpha): inhibitor
- PLK1 (polo like kinase 1): inhibitor; biochemical pActivity 5.67
- RIPK2 (receptor interacting serine/threonine kinase 2): inhibitor; biochemical pActivity 5.96
